GO0031594 neuromuscular junction
Homo sapiens, miEAA, miRWalk GO mature

microRNAs (56):
hsa-miR-196a-5p, hsa-miR-30e-3p, hsa-miR-324-3p, hsa-let-7b-5p, hsa-miR-186-5p, hsa-miR-197-3p, hsa-miR-204-5p, hsa-miR-26b-5p, hsa-miR-215-5p, hsa-miR-615-3p, hsa-miR-23a-3p, hsa-miR-22-3p, hsa-miR-9-3p, hsa-miR-758-3p, hsa-miR-125b-5p, hsa-miR-92b-3p, hsa-miR-342-3p, hsa-miR-744-5p, hsa-miR-193b-3p, hsa-let-7a-5p, hsa-miR-331-3p, hsa-miR-196b-5p, hsa-miR-328-3p, hsa-miR-335-5p, hsa-miR-192-5p,
hsa-miR-375-3p, hsa-miR-106b-3p, hsa-miR-16-5p, hsa-miR-93-5p, hsa-miR-365a-3p, hsa-miR-25-3p, hsa-miR-877-3p, hsa-mir-186, hsa-miR-1296-5p, hsa-miR-562, hsa-miR-30a-5p, hsa-miR-222-3p, hsa-miR-505-3p, hsa-miR-550a-3p, hsa-miR-21-5p, hsa-miR-150-5p, hsa-miR-124-3p, hsa-miR-9-5p, hsa-miR-455-3p, hsa-miR-155-5p, hsa-miR-99a-5p, hsa-miR-183-5p, hsa-miR-769-5p, hsa-miR-296-3p, hsa-miR-7-5p,
hsa-miR-484, hsa-miR-149-5p, hsa-miR-103a-3p, hsa-miR-92a-3p, hsa-miR-26a-5p, hsa-miR-96-5p
